Organism: Homo sapiens
Source: ChEA3 tissue library, hematopoietic
Content: genes co-expressed with the factor in samples of this tissue

Co-expressed genes (300):
FTH1P24, RP11-192M23.1, CSNK1G2P1, RP11-457D20.1, NONOP2, CTC-527H23.1, RP11-74D7.1, MAGEB1, IMPDH1P4, MAGEA3, MAGEB2, PAGE1, RP13-16H11.9, CT47A10, CT47A2, CT47A3, CT47A4, CT47A5, CT47A8, CT47A9, GAGE1, RP11-555K2.1, FOXD3, RP4-613B23.5, RP11-125A15.3,
CTD-2134P3.2, GAGE12J, PAGE5, LINC01556, RP11-215A19.2, CSAG1, OR4G1P, RP11-489M13.3, XAGE1A, VCX, TMEM247, HNRNPA1P59, GBX2, AC079781.7, PPDPFL, RFPL4B, AP000705.6, STARD5, SNCG, CATSPERZ, CYP1D1P, RP11-303G3.9, MAGEA9, RP11-408A13.2, OR4G11P,
XAGE1B, MAGEA6, KRT12, RPL23AP45, OR8A3P, RP5-1132H15.3, AC012512.1, FMR1NB, AC004556.1, MAGEB16, MAGEA1, SNRPG, RPS27, GAGE2A, RANBP1, STAR, SLC25A24P1, CA15P1, POLR2CP1, CT55, GAGE12F, GAGE12G, HBG1, AC011406.2, PES1P1,
NDUFC2-KCTD14, MRPL41, MAGEC1, UQCRQ, CES3, ASNSP1, DSCR8, MAGEA12, UQCRH, RAP2CP1, RP11-309L24.6, BCL2L13, ATP5MF, MAGEA2, TUFMP1, NMU, RP11-554D14.2, CPED1, RP11-555K2.2, CCL26, MAGEC2, VENTXP3, GAGE12E, GTSF1, TNNI3,
ZNF280A, CTD-2269E23.4, AC103563.3, HJV, CT47A1, BCL2L12, HBBP1, HBE1, ABCB10P4, RHOXF2, BOLA3, ATP5PF, ZGLP1, RPL23AP21, OR8G3, LIPT1, RPL23AP47, B3GNT8, RP11-564D11.3, CFAP95, TOMM5, OR7E12P, IFITM1, RP11-295D4.7, XAGE3,
NCOR1P2, AC006538.4, DCAF4L2, MAGEA9B, COLGALT2, C19orf81, RP11-86K22.1, CU104787.1, APH1B, COX6B1, AC009133.22, REP15, PRAME, RBM48P1, COX7A2, LINC00680, RP3-514P16.1, SSX1, GAGE13, SEM1, SLIRP, RP3-509I19.6, COX5B, PASD1, HBG2,
KRT10, HNRNPLP2, FGF21, LSM4, PMFBP1, CTD-2535L24.2, RP11-111E14.2, FAM178B, MYBPHL, C1orf122, OR2AT4, OR51B4, AFG3L2P1, IGHVII-44-2, RP11-379B18.1, NXF2, SPATC1L, AP1S1, PDCD5, RP11-401G5.1, NOL7, MEIOB, REEP6, SYNGR3, UBL5,
COXFA4, ERICH2, RPA3, H2AZ1, PLCD1, H2AC1, NDUFAB1, DNPH1, SSBP1, S100A1, RP11-432B6.1, NAA11, CKS1B, GLRX2, ALDH1A2, TRAF6, MRPL40, UQCR10, TMPRSS11A, HSPE1, MTNR1A, RPL23AP24, CTD-2269E23.3, CTD-2006C1.10, AC063976.2,
RP11-30H9.1, PMPCAP1, CT45A10, RP11-382F24.1, DUSP13B, STRA13, NDUFS6, ALG1L13P, MED15P4, TOMM6, ATP5MG, AC006987.4, CCDC116, VENTXP5, GAGE10, AURKAIP1, AC104131.1, LUZP4, NDUFA1, UBE2L3, KLHL12, KLK13, UQCR11, TUBA3C, ATP5F1E,
OR4G3P, BUD31, RP11-655G22.2, RP11-347H15.5, SDHAF3, MEI4, HBZ, HEPH, RPP21, SDF2L1, RP11-536P16.5, TMA7, OR51K1P, LYSMD1, NDUFB7, GS1-600G8.4, LAGE3, ATP5ME, CSAG3, NDUFB6, HSPB3, RHEB, OR52D1, PPP1R14A, SAGE1,
COX8A, XKR3, COX5A, ASNS, ATP5MK, KLK1, CDC45, PFDN6, AC092638.2, RAD21L1, ACOT13, PHF19, SEPHS2, ATP5MC3, SIRT6, CT45A2, MICOS10, GSTO1, AC087499.7, SPMIP3, FOXL2, CYCS, MAGEA5P, GADD45GIP1, RP11-288C17.1,
RP11-626A5.2, YIPF1, CASC3, ROMO1, PSMB1, RPS14, EIF4EBP1, SLC25A24P2, RPL23AP25, HMGN2P4, RP13-225O21.5, OR2H1, NRBF2P2, RP11-443C10.3, SPDYC, RHBDD1, OR51Q1, NANOGP10, CDC37P1, RP11-161H23.8, OR4F17, CDY11P, MTHFD2, GEMIN4, NDUFS5P6

Transcription factor: TAL2 (TAL bHLH transcription factor 2)
